GO term: fatty acid elongation
Species: Escherichia coli K-12
Database: Gene Ontology annotations
Description: The elongation of a fatty acid chain by the sequential addition of two-carbon units.
Identifier: GO:0030497
Parent terms: is a fatty acid biosynthetic process
Child terms with annotated genes: fatty acid elongation, saturated fatty acid (1)
Aspect: biological process
Evidence codes: IBA biological aspect of ancestor; IDA direct assay; IEA electronic annotation; IMP mutant phenotype

Genes annotated directly (3):
- fabG (3-oxoacyl-): involved in, IMP PMID:14996818; IBA; IEA
- fabH (3-oxoacyl-): involved in, IBA
- fabI (enoyl-): acts upstream of or within, IMP PMID:8567624 | involved in, IDA PMID:7592873; IBA

Further genes annotated to more specific terms (1):
- fabF (3-oxoacyl-)
